Disease: Intervertebral Disk Displacement
Species: Homo sapiens
Database: DisGeNET, all sources
UMLS: C0021818
Class: Disease or Syndrome

Score 0.3 or more (1):
- COL11A1 (collagen type XI alpha 1 chain)

Score 0.1 to 0.3 (6):
TNF, BDNF, CTSL, CX3CR1, IGF1, CX3CL1

Score below 0.1, mostly text-mined (28):
- MMP3 (matrix metallopeptidase 3)
- AKT1 (AKT serine/threonine kinase 1)
- AKT2 (AKT serine/threonine kinase 2)
- AMH (anti-Mullerian hormone)
- CHI3L1 (chitinase 3 like 1)
- COL9A3 (collagen type IX alpha 3 chain)
- CSF2 (colony stimulating factor 2)
- ELN (elastin)
- PTK2B (protein tyrosine kinase 2 beta)
- CXCL1 (C-X-C motif chemokine ligand 1)
- IL6 (interleukin 6)
- CXCL8 (C-X-C motif chemokine ligand 8)
- IL10 (interleukin 10)
- IL17A (interleukin 17A)
- LAMC2 (laminin subunit gamma 2)
- MMP13 (matrix metallopeptidase 13)
- PIK3CA (phosphatidylinositol-4,5-bisphosphate 3-kinase catalytic subunit alpha)
- PIK3CB (phosphatidylinositol-4,5-bisphosphate 3-kinase catalytic subunit beta)
- PIK3CD (phosphatidylinositol-4,5-bisphosphate 3-kinase catalytic subunit delta)
- PIK3CG (phosphatidylinositol-4,5-bisphosphate 3-kinase catalytic subunit gamma)
- PTGS2 (prostaglandin-endoperoxide synthase 2)
- ARTN (artemin)
- ADAMTS4 (ADAM metallopeptidase with thrombospondin type 1 motif 4)
- ADAMTS3 (ADAM metallopeptidase with thrombospondin type 1 motif 3)
- DGCR2 (DiGeorge syndrome critical region gene 2)
- AKT3 (AKT serine/threonine kinase 3)
- IL23A (interleukin 23 subunit alpha)
- MIR17 (microRNA 17)
